Disease: combined oxidative phosphorylation deficiency 29
Species: Homo sapiens
Database: Alliance of Genome Resources disease annotations
Description: A combined oxidative phosphorylation deficiency that has material basis in homozygous or compound heterozygous mutation in the TXN2 gene on chromosome 22q12.3.
Identifier: DOID:0111501
Synonyms: COXPD29; TXN2-RELATED CONDITION
Parent terms: is a autosomal recessive disease; is a combined oxidative phosphorylation deficiency
Evidence codes: IAGP association of genotype and phenotype

Associated genes (1):
- TXN2 (thioredoxin 2): implicated, IAGP
